Organism: Homo sapiens
Source: Harmonizome dataset DisGeNET Gene-Disease Associations
Set type: disease
Association: gene-disease associations curated from genetic association studies
Measurement: genetic association by data aggregation from genome-wide association and other genetic association studies

Genes (28):
- GFI1 (growth factor independent 1 transcriptional repressor)
- NLRP12 (NLR family pyrin domain containing 12)
- TNF (tumor necrosis factor)
- SLC9A6 (solute carrier family 9 member A6)
- GALNS (galactosamine (N-acetyl)-6-sulfatase)
- SAG (S-antigen visual arrestin)
- PAGR1 (PAXIP1 associated glutamate rich protein 1)
- BATF2 (basic leucine zipper ATF-like transcription factor 2)
- HLA-C (major histocompatibility complex, class I, C)
- GCLC (glutamate-cysteine ligase catalytic subunit)
- MEFV (MEFV innate immunity regulator, pyrin)
- RHD (Rh blood group D antigen)
- UGCG (UDP-glucose ceramide glucosyltransferase)
- TLR9 (toll like receptor 9)
- CXCR4 (C-X-C motif chemokine receptor 4)
- WDHD1 (WD repeat and HMG-box DNA binding protein 1)
- MYOM2 (myomesin 2)
- ELANE (elastase, neutrophil expressed)
- SUMF2 (sulfatase modifying factor 2)
- CD6 (CD6 molecule)
- CYP2C19 (cytochrome P450 family 2 subfamily C member 19)
- OTC (ornithine transcarbamylase)
- GAST (gastrin)
- SRP54 (signal recognition particle 54)
- IL6 (interleukin 6)
- FN1 (fibronectin 1)
- TCIRG1 (T cell immune regulator 1, ATPase H+ transporting V0 subunit a3)
- GGCT (gamma-glutamylcyclotransferase)

Gene set: Pharyngitis
An upper respiratory tract disease involving inflammation of the throat or pharynx resulting from bacterial, viral, fungal infections or irritants like pollutants or chemical substances and smoking. The infection is often referred to as sore throat. The symptoms include pain during swallowing, enlarged tonsils coated with a white discharge, runny nose, cough and slight fever. (Human Disease Ontology, DOID_2275)
Link: https://www.disgenet.org/browser/0/1/0/C0031350
